tif2
Homo sapiens, Harmonizome dataset GeneRIF Biological Term Annotations

Set type: biological term
Association: gene-biological term associations from literature-supported statements describing functions of genes
Measurement: association by literature curation

Genes (11):
- CCND1 (cyclin D1)
- CREB1 (cAMP responsive element binding protein 1)
- EGFR (epidermal growth factor receptor)
- ESR1 (estrogen receptor 1)
- ESR2 (estrogen receptor 2)
- KAT6A (lysine acetyltransferase 6A)
- NCOA1 (nuclear receptor coactivator 1)
- NCOA2 (nuclear receptor coactivator 2)
- NCOA3 (nuclear receptor coactivator 3)
- NR3C1 (nuclear receptor subfamily 3 group C member 1)
- SFTPB (surfactant protein B)
